GO term: XPC complex
Organism: Rattus norvegicus
Source: Gene Ontology annotations
Aspect: cellular component
Evidence codes: IBA biological aspect of ancestor; IEA electronic annotation; ISO sequence orthology; ISS sequence or structural similarity
A nucleotide-excision repair complex that is involved in damage sensing during global genome nucleotide excision repair (GG-NER). It is part of the pre-incision (or initial recognition) complex bound to sites of DNA damage. In human, it is composed of XPC, RAD23B and CETN2.
Identifier: GO:0071942
Parent terms: is a nucleotide-excision repair complex

Genes annotated directly (3):
- Xpc (XPC complex subunit, DNA damage recognition and repair factor): part of, IBA; IEA; ISO
- Cetn2 (centrin 2): part of, ISO
- Rad23b (RAD23 nucleotide excision repair protein B): part of, ISS; IEA; ISO
